# C9orf37

Organism: Homo sapiens
Source: miEAA, NPInter precursor

microRNAs (3):
- hsa-mir-137
- hsa-mir-210
- hsa-mir-448
